CMK HAEMATOPOIETIC AND LYMPHOID TISSUE TenPx35
Homo sapiens, Enrichr library CCLE Proteomics 2020

Set type: proteins with high abundance in a cell line or tissue by mass spectrometry
Resource: https://portals.broadinstitute.org/ccle

Genes (902):
AAMDC, AASDH, ACAP1, ACAP3, ACP3, ACSL4, ACTBL2, ACVR2A, ACYP1, ACYP2, ADGRE2, ADGRG2, ADSS1, AFMID, AGAP2, AGO1, AGO4, AIF1, AIMP1, AK2, AKAP19, AKAP8, AKAP8L, ALDH1A1, ALDH5A1,
ALKBH3, ALS2, ALYREF, AMD1, AMMECR1, AMPD3, AMT, ANK1, ANKRD27, ANKRD39, ANKRD49, AP4S1, APBA2, APBB1IP, APLF, APOA4, APOBR, APOC2, ARHGAP15, ARHGAP19, ARHGAP25, ARHGAP27, ARHGAP30, ARHGAP4, ARHGAP45,
ARHGAP6, ARHGAP9, ARHGDIB, ARHGEF6, ARID3A, ARID3B, ARID5A, ARPC1B, ARPC3, ARPC4, ARPP19, ARRB1, ARRB2, ASH2L, ATAD3A, ATF7IP2, ATG4C, ATP2A1, ATP2A3, ATP5F1D, ATP5IF1, ATP5MJ, ATP7B, ATXN2L, BAG1,
BCL2L2, BCL7A, BICRA, BID, BIN2, BIRC7, BLOC1S4, BLOC1S6, BLVRB, BMP2K, BOD1L1, BRD9, BTF3L4, BTK, C14orf93, C15orf40, C4orf33, C9orf78, CA1, CA8, CAB39, CABLES2, CALML3, CALR, CAMKMT,
CAPZB, CARD6, CARD8, CARD9, CASP9, CBFA2T3, CBX3, CCDC12, CCDC167, CCDC174, CCDC28A, CCDC28B, CCDC85B, CCDC88B, CCDC9, CCDC91, CCDC92, CCNY, CD300A, CD33, CD34, CD36, CD4, CD7, CD79B,
CD82, CD84, CDIP1, CDK6, CDKN1C, CDKN2C, CDPF1, CDT1, CENPC, CFD, CFDP1, CFH, CFL1, CFLAR, CFP, CHCHD2, CHEK1, CHFR, CHTF8, CHTOP, CHURC1, CHURC1-FNTB, CLASRP, CLEC11A, CLEC2B,
CLIC2, CMBL, CMIP, CMTM5, CNOT6L, CNOT9, CNPY3, CNRIP1, CNST, COL23A1, COL2A1, COL9A2, COQ4, COX5B, CPPED1, CPSF6, CPVL, CRACD, CRACR2A, CRBN, CRCP, CREB1, CRPPA, CRYBB1, CSF2RA,
CSK, CTCF, CTNNBL1, CTSC, CTU2, CUTA, CWC15, CXorf38, CYB5R4, CYP11A1, CYREN, CYTL1, CZIB, DACH1, DAZAP2, DCAF15, DCAF7, DCK, DDX11, DDX19B, DEF6, DEMA1, DENND1C, DENND4B, DENR,
DGKE, DHX15, DIAPH1, DIP2B, DIS3, DLK1, DMTN, DNAJA1, DNAJC12, DNAJC6, DNAJC9, DNM3, DNMT3B, DOCK11, DOCK8, DOK1, DOK2, DOK3, DPF2, DR1, DTNBP1, DTWD2, DUSP19, DYNLL1, DYRK1A,
EDEM1, EFCAB5, EID1, EIF2AK1, EIF2B1, EIF2B5, EIF4B, EIF4E, ELMO1, ENKD1, ENO1, ENOX1, ENSA, EPB41, EPS15, ERG, ESAM, ETV6, EVL, F9, FAAP20, FAF1, FAM117A, FAM117B, FAM171A1,
FAM222B, FAM234A, FAM32A, FAM53B, FAU, FBLN2, FBXO5, FBXW8, FCGR2A, FCHSD2, FER, FERMT3, FGFR1OP2, FHL3, FIP1L1, FIZ1, FKBPL, FLI1, FMNL1, FNTB, FOXRED1, FPR2, FRMD4B, FRRS1, FST,
FYB1, FYRD1, GAB2, GABPA, GALK2, GATA1, GATA2, GATD3, GCSAML, GIPC3, GLO1, GLUL, GM2A, GMFB, GMFG, GMPR2, GNG2, GOLGA8H, GOLGA8Q, GPATCH11, GPCPD1, GRAP2, GRK2, GSE1, GSPT2,
GSTM1, GSTM2, GTPBP1, GTSF1, GYPA, H1-5, H2AX, H4C1, HABP2, HAVCR2, HBA1, HBD, HBE1, HBG1, HBG2, HCLS1, HDAC1, HDAC10, HDAC6, HEMGN, HENMT1, HEPH, HMG20A, HMGB2, HMGN1,
HMGN3, HNRNPAB, HNRNPD, HNRNPDL, HNRNPL, HOXB4, HOXC13, HPGD, HPGDS, HPS4, HSP90AA4P, HTRA3, HUWE1, IFNAR1, IK, IKBKG, IKZF1, IKZF2, IKZF4, IKZF5, IL16, IL1B, IL1R2, IL27RA, IL2RG,
INO80E, INPP5B, INPP5D, IPO5, IRAK3, IRAK4, IREB2, IRF2BP2, IRX3, IST1, ITGA2B, ITGA4, ITGA9, ITGAL, ITGAM, ITGB2, ITGB7, ITIH1, ITM2A, ITPA, JAK2, JAK3, KAT6B, KCMF1, KCNAB2,
KCTD20, KDM1A, KDM3A, KDM4B, KDM5B, KDM5C, KDM5D, KDM8, KHDRBS1, KHSRP, KIAA1328, KIF21B, KIT, KLF1, KLF16, KMT2D, KPNB1, KXD1, LAPTM5, LARP1, LAT, LAT2, LCP2, LDB1, LENG1,
LIAS, LIG1, LIN28B, LIN9, LMO2, LPL, LRCH4, LRFN1, LRIF1, LRMDA, LRRC8B, LRRFIP2, LSM3, LSM4, LSM5, LUC7L, LUC7L2, LUC7L3, LYN, LYPLA2, LYRM7, LYZ, LZIC, MAB21L1, MACIR,
MAML3, MAN2B1, MAPK14, MAPK6, MAPK8IP3, MAPKAPK2, MAPKAPK3, MAX, MAZ, MBTD1, MCFD2, MCM2, MCM3, MCM5, MCM6, MCM7, MCRIP1, MCTP2, MED19, MEF2C, MEIS1, MEX3B, MGAT3, MINDY1, MINPP1,
MLLT6, MLXIP, MLXIPL, MMP11, MMRN2, MNS1, MORC3, MPIG6B, MPL, MPP1, MRPL16, MRPL34, MRPL50, MRPS25, MSH2, MT-ATP6, MTHFR, MTMR12, MTMR14, MTMR3, MTRFR, MTSS1, MUTYH, MYB, MYL4,
MYO1F, MYO1G, NAA80, NADSYN1, NAIF1, NARF, NBPF1, NCALD, NCBP2, NCF1B, NCF4, NCKAP1L, NCOA1, NDUFA2, NDUFA5, NDUFA6, NDUFS4, NDUFV3, NEDD9, NEFM, NEK2, NELFA, NFATC1, NFATC3, NFE2,
NFE2L3, NFYA, NHP2, NIPSNAP3A, NLK, NME6, NOL7, NSFL1C, NTN1, NUBP1, NUP210, NUP50, NUP58, NXF1, OBI1, OGN, OSBPL6, OSER1, OTULIN, OXSR1, P4HA1, PABPN1, PAK2, PARG, PARVG,
PAXX, PBX2, PBX3, PCDH12, PCDH18, PCMT1, PCNT, PDCD10, PDCD4, PDE1A, PDGFA, PDZD8, PEAR1, PECAM1, PELI2, PFKFB4, PFKL, PHACTR4, PHF11, PID1, PIM2, PIP5K1C, PKN1, PLAGL2, PLCB2,
PLD4, PLEK, PLPBP, PNISR, PNKD, POLR2M, POLR3F, PPCDC, PPHLN1, PPIE, PPIG, PPIH, PPIL3, PPP1R14A, PPP1R8, PPP1R9A, PPP3CB, PPP3R2, PPP5C, PPP6C, PPP6R2, PPRC1, PRG2, PRG4, PRIMPOL,
PRKCB, PRKCQ, PRKX, PRMT2IP, PROS1, PROSER1, PRPF39, PRPSAP2, PRR5, PRSS21, PRSS57, PRXL2A, PSMD8, PSTPIP2, PTGR2, PTGS1, PTP4A2, PTPN22, PTPN6, PTPRA, PTPRC, PUS1, PUS10, PXMP2, PYM1,
QKI, QPRT, R3HCC1L, RAB1B, RAB44, RAB6B, RAB8A, RABGAP1L, RAC2, RAD51AP1, RANBP1, RANGRF, RAPGEF2, RASAL3, RASGRP2, RASSF2, RASSF5, RAVER1, RBBP4, RBM12, RBM42, RBM4B, RBPMS2, RETN, RFC2,
RFESD, RFK, RGS18, RGS19, RHAG, RHBDD1, RHOA, RILPL2, RIN3, RNASE6, RNASEH2A, RNASEH2B, RNASEH2C, RNASEL, RNF130, RPE, RPL26, RPL8, RPS15, RPS5, RPS8, RPTN, RREB1, RRP8, SAFB,
SAFB2, SAMSN1, SAP18, SAP30, SART1, SASH3, SBNO2, SCAF4, SDCCAG8, SELL, SELP, SEPHS2, SERBP1, SESN1, SF3B2, SGF29, SH2D3C, SH3BGRL, SH3BGRL3, SH3BP1, SHANK3, SHH, SIAH2, SIGLEC5, SIGLEC6,
SIKE1, SIRT2, SKAP2, SKI, SLBP, SLC12A6, SLC15A1, SLC22A23, SLC25A21, SLC27A6, SLC37A3, SLC37A4, SLC38A5, SLC39A3, SLC39A8, SLC60A2, SMAP2, SMARCD2, SMIM1, SNAP23, SNAP29, SNAPIN, SNF8, SNRK, SNRNP48,
SNRNP70, SNRPA, SNRPC, SNRPD3, SNUPN, SNX12, SNX2, SNX3, SNX5, SOCS2, SOD1, SOS1, SP1, SPI1, SPIN2B, SPIN3, SPN, SPTA1, SRF, SRRM1, SRSF1, SRSF10, SRSF11, SRSF2, SRSF3,
SRSF7, SS18, SSBP3, STAM, STARD4, STAT5A, STAT5B, STIM1, STK11, STK26, STK4, STOM, STON2, STRIP1, STRN, STRN4, STXBP2, STXBP5, STYX, SUB1, SUGT1, SULT1A3, SUMO3, SUZ12, SVBP,
SWSAP1, SYBU, SYF2, SYNGAP1, SYNPO2L, SZRD1, TAB3, TADA3, TAF12, TAF6, TAF7, TAGLN2, TAL1, TAOK3, TARS1, TBC1D12, TBC1D5, TBKBP1, TCEAL8, TCF3, TEN1, TESC, TFAM, TFR2, TFRC,
TGIF2, THBS4, THUMPD1, THYN1, TIE1, TIMP3, TJAP1, TK1, TLN1, TMA7, TMC6, TMEM106A, TNFAIP8, TNIP1, TNK2, TNNC2, TOMM7, TOR1AIP2, TP53RK, TPM3, TPSAB1, TRAF3IP3, TRIAP1, TRIM24, TRIM28,
TRIM37, TRIM58, TRIQK, TRMT1L, TSPY10, TSR2, TTC4, TUSC1, U2AF1, UAP1L1, UBAC1, UBALD1, UBBP4, UBE2F, UBR7, UFM1, ULK3, UNC13D, UPF3A, UPF3B, UROD, USP24, USP25, USP48, UTP11,
UTP14C, VASH1, VASP, VAV1, VAV3, VPS25, VPS26B, VRK1, VSIR, WAS, WASF2, WIPF1, WRAP73, WT1, XBP1, XK, XRCC5, YBX1, YOD1, YTHDC1, ZBTB14, ZBTB17, ZBTB25, ZBTB48, ZC3H13,
ZC3H18, ZC3H4, ZCCHC3, ZCRB1, ZDHHC23, ZEB2, ZFAND2B, ZFAND3, ZFAND6, ZFP36L2, ZFPM1, ZGRF1, ZKSCAN3, ZMAT5, ZMYM3, ZNF143, ZNF184, ZNF213, ZNF227, ZNF24, ZNF250, ZNF302, ZNF319, ZNF362, ZNF385A,
ZNF394, ZNF414, ZNF433, ZNF436, ZNF460, ZNF511, ZNF524, ZNF552, ZNF580, ZNF600, ZNF609, ZNF616, ZNF623, ZNF629, ZNF667, ZNF76, ZNF768, ZNF776, ZNF787, ZNF8, ZNF816, ZNF841, ZNG1B, ZNHIT1, ZPR1,
ZSCAN20, ZSCAN25
